Organism: Homo sapiens
Source: ChEA3 tissue library, innate immunity
Content: genes co-expressed with the factor in samples of this tissue

Co-expressed genes (300):
PLK5, TEKT1, OR6E1P, RSRC2, EFNA2, PLA2G12B, NPAS4, KRT8P11, WIF1, PWWP3B, RP11-358N4.6, CEP162, KRT18P17, COX11P1, CFAP210, OIT3, PCDH19, UCP1, ADAMTS20, IRS4, MAGEA6, ZKSCAN8P2, AC017104.4, HOXC13, BHLHA15,
TRIM64, DNAJA1P6, CFAP43, OLFM5P, LMTK2, NPIPB7, SOST, TRA2A, MINAR1, RP11-69M1.4, RP11-313I2.7, EVPLL, CAMSAP3, POU1F1, GHC-602D8.2, RHEBP2, FAM149A, RPL23AP80, HSFY3P, RAI2, ANKRD26P1, AP000648.6, IL31, RPE65, SLC6A15,
FOXJ1, CFAP20, RP11-326L17.1, RP11-131O15.2, ERAS, PCDHAC1, GET4, MORF4L1P4, HSPA12A, MYH2, METTL21C, TACR3, SOCS5P3, CDY18P, TPRX2, ELOVL4, ZNF322, EDA2R, EIF4A2, WASHC2A, RYR2, JMY, PUM1, SCAND3, ZSCAN12P1,
MYH1, HSP90AA1, FGF2, CYP2U1, PCDHA12, HSP90AB2P, ATF4P3, RP11-407N17.2, CUL3, RP11-886H22.1, HSPA4, ARL5AP3, SH3BGRL2, METAP2, AMPD1, IMPG1, PLK2, AQP10, CRY1, LAPTM4B, WNT11, ESX1, TVP23C-CDRT4, RNASEH1P1, SLC25A52,
AC226150.3, BMS1P10, RPSAP44, HNRNPM, OR2E1P, HNRNPH3, NAALAD2, MYH4, KLHDC9, SPPL3, RRN3, GABRQ, RBM24, RP11-50D9.4, SNIP1, KIDINS220, AKAP12, FXR1, SSXP10, PPP1R3F, TCEAL9, KCTD8, EPHA4, COL2A1, SLIT2,
MAL2, AASS, CCDC181, VDAC2P4, GRIN2C, TDRP, UNCX, RMND5A, MEX3C, HMGB1P20, NPTX2, YTHDF1, ARSH, OVOL3, MSX2, OR52B6, ZC3H18, ALX1, WASHC2C, PCDHA7, FUBP3, NPY1R, ODF4, DNAH10, DNAJC6,
SALL3, IQCJ-SCHIP1, CTB-134H23.2, ELAVL3, SLC16A9, HNRNPA3P6, C2CD4C, TNRC6C, BAAT, HTR2C, VXN, KIAA0753, AC019097.7, ESPN, SEPTIN14P12, ARMH4, NMU, RRAGB, LGR5, EFNA3, GAST, MLF1, ARID4B, HSPH1, HS6ST2,
ZNF721, AFF4, FAM168B, VN1R90P, VWA3A, MATCAP2, TCEAL7, AC011530.4, MKRN3, RCBTB1, WDR47, PSMC3IP, MEX3B, UBFD1, AP001331.1, PCDHA11, ZDBF2, WDR19, PCDH8, SCN8A, YWHAE, ING1, JAM3, PREPL, DNAJA1,
AC010731.4, DTX3, GPR176, BSPH1, NR2F1, CFAP53, SLC8A2, DADB-110M10.7, XXBAC-BPG32J3.19, RSPH4A, TINCR, YTHDC1, RP13-33H18.1, SFPQ, ATF7IP, PPIL4, ARHGAP12, AXIN2, TRIM64EP, PAPOLB, DSCAM, FAM167A, KRT19P3, TNFRSF10D, CCDC144NL,
ZNF436, FNDC7, OR7E122P, TMEM151B, CPNE4, TRPC4, MAP7D2, SRD5A2, ZNF887P, SYT10, SNAPC1, SFRP4, CYP26A1, CDR1, SREK1, CDKL2, CANX, UBE2O, CC2D2A, BPTF, CRABP1, HNRNPH2, NPY5R, BEX2, TUFT1,
SPDYA, FAM184A, OR5AU1, GPRC5C, C2orf80, HSD11B2, TRIM75, MAPK9, PYY, TAFA5, RPS15AP36, TARDBP, PPIG, DNALI1, BTBD17, MRPS31P2, SEMA3E, ESF1, DYNLL2, B3GALT1, EN2, AC018804.6, ENTPD3, IRS1, ZNF432,
NPPC, CHN1, CTD-2278I10.6, RBP1, HS6ST1, PPFIA3, SMC3, SYTL5, LRRC37B, OGA, PCDH17, CAND2, RABGAP1, RSPO2, TNKS, CELF6, PPP4R3A, HSPA4L, KMT5B, HAUS6, RNMT, ALPK2, PARD3, MOB4, ZNF507

Transcription factor: SOX3 (SRY-box transcription factor 3)
